Organism: Homo sapiens
Source: Enrichr library Elsevier Pathway Collection
Set type: genes taking part in a curated pathway
Resource: http://www.transgene.ru/disease-pathways/

Genes (30):
- MAP2K3 (mitogen-activated protein kinase kinase 3)
- CFL1 (cofilin 1)
- SMAD1 (SMAD family member 1)
- BMP7 (bone morphogenetic protein 7)
- JUN (Jun proto-oncogene, AP-1 transcription factor subunit)
- SMAD5 (SMAD family member 5)
- MAPK14 (mitogen-activated protein kinase 14)
- CEBPB (CCAAT enhancer binding protein beta)
- TAB1 (TGF-beta activated kinase 1 (MAP3K7) binding protein 1)
- BMP8B (bone morphogenetic protein 8b)
- BMPR1B (bone morphogenetic protein receptor type 1B)
- BMP4 (bone morphogenetic protein 4)
- BMPR2 (bone morphogenetic protein receptor type 2)
- STAT3 (signal transducer and activator of transcription 3)
- ZNF423 (zinc finger protein 423)
- BMP2 (bone morphogenetic protein 2)
- FOXH1 (forkhead box H1)
- SMAD4 (SMAD family member 4)
- SMAD6 (SMAD family member 6)
- BMPR1A (bone morphogenetic protein receptor type 1A)
- SMAD9 (SMAD family member 9)
- BMP6 (bone morphogenetic protein 6)
- SMURF1 (SMAD specific E3 ubiquitin protein ligase 1)
- XIAP (X-linked inhibitor of apoptosis)
- LIMK1 (LIM domain kinase 1)
- BMP5 (bone morphogenetic protein 5)
- SMAD7 (SMAD family member 7)
- CREBBP (CREB binding lysine acetyltransferase)
- ID1 (inhibitor of DNA binding 1)
- MAP3K7 (mitogen-activated protein kinase kinase kinase 7)

Gene list: BMPR2 Signaling
